Disease: overgrowth syndrome
Species: Homo sapiens
Database: GenCC gene-disease validity submissions
Identifier: MONDO:0019716

Genes (1):
- RNF135 (ring finger protein 135): limited (autosomal dominant, Ambry Genetics)
